# PD134264

Organism: Homo sapiens
Source: Probes & Drugs

Targets (19):
- BLK (BLK proto-oncogene, Src family tyrosine kinase): biochemical pActivity 7.7
- BMX (BMX non-receptor tyrosine kinase): biochemical pActivity 7.96
- BTK (Bruton tyrosine kinase): biochemical pActivity 8.4; cellular pActivity 9.52
- CACNA1C (calcium voltage-gated channel subunit alpha1 C): biochemical pActivity 5.35
- CSK (C-terminal Src kinase): biochemical pActivity 6.7
- ERBB4 (erb-b2 receptor tyrosine kinase 4): biochemical pActivity 7.19
- FGR (FGR proto-oncogene, Src family tyrosine kinase): biochemical pActivity 7.43
- FRK (fyn related Src family tyrosine kinase): biochemical pActivity 6.96
- FYN (FYN proto-oncogene, Src family tyrosine kinase): biochemical pActivity 6.7
- ITK (IL2 inducible T cell kinase): biochemical pActivity 5.92
- KCNH2 (potassium voltage-gated channel subfamily H member 2): biochemical pActivity 5.37
- LCK (LCK proto-oncogene, Src family tyrosine kinase): biochemical pActivity 7.92
- LYN (LYN proto-oncogene, Src family tyrosine kinase): biochemical pActivity 6.88
- PTK6 (protein tyrosine kinase 6): biochemical pActivity 7.22
- SRC (SRC proto-oncogene, non-receptor tyrosine kinase): biochemical pActivity 7.05
- SRMS (src-related kinase lacking C-terminal regulatory tyrosine and N-terminal myristylation sites): biochemical pActivity 7.64
- TEC (tec protein tyrosine kinase): biochemical pActivity 7.2
- TXK (TXK tyrosine kinase): biochemical pActivity 7.48
- YES1 (YES proto-oncogene 1, Src family tyrosine kinase): biochemical pActivity 7.68
